# Dnmt3a

Organism: Mus musculus
Source: miEAA, TransmiR Transcription factors precursor

microRNAs (2):
- mmu-mir-6236
- mmu-mir-101c
